microRNA set: TP53 Regulates Transcription of Genes Involved in Cytochrome C Release
Species: Homo sapiens
Database: miEAA, miRPathDB Reactome mature

microRNAs (13):
hsa-let-7f-2-3p hsa-miR-125b-5p hsa-miR-200b-3p hsa-miR-223-3p hsa-miR-26a-5p hsa-miR-34a-5p hsa-miR-429 hsa-miR-4750-3p hsa-miR-543 hsa-miR-622 hsa-miR-892b hsa-miR-92a-1-5p hsa-miR-92a-3p
